GO term: cellular response to amino acid stimulus
Species: Xenopus tropicalis
Database: Gene Ontology annotations
Description: Any process that results in a change in state or activity of a cell (in terms of movement, secretion, enzyme production, gene expression, etc.) as a result of an amino acid stimulus. An amino acid is a carboxylic acids containing one or more amino groups.
Identifier: GO:0071230
Synonyms: cellular response to amino acid
Parent terms: is a response to amino acid; is a cellular response to acid chemical
Child terms with annotated genes: cellular response to methionine (1); cellular response to L-leucine (3); cellular response to L-arginine (2)
Aspect: biological process
Evidence codes: IBA biological aspect of ancestor; IEA electronic annotation; ISS sequence or structural similarity

Genes annotated directly (8):
- cpeb3 (cytoplasmic polyadenylation element binding protein 3): acts upstream of or within, ISS
- lamtor3l (late endosomal/lysosomal adaptor, MAPK and MTOR activator 3 like): acts upstream of or within, ISS | involved in, IBA
- lamtor1 (late endosomal/lysosomal adaptor, MAPK and MTOR activator 1): acts upstream of or within, IEA; ISS | involved in, IBA
- lamtor2 (late endosomal/lysosomal adaptor, MAPK and MTOR activator 2): acts upstream of or within, ISS | involved in, IBA
- lamtor5 (late endosomal/lysosomal adaptor, MAPK and MTOR activator 5): acts upstream of or within, ISS | involved in, IBA
- sh3bp4 (SH3-domain binding protein 4): acts upstream of or within, ISS
- lamtor4 (late endosomal/lysosomal adaptor, MAPK and MTOR activator 4): acts upstream of or within, IEA; ISS | involved in, IBA
- rptor (regulatory associated protein of MTOR, complex 1): involved in, IBA

Genes annotated directly: acts upstream of or within, IEA (4):
klhl22, rraga, rragc, rragd

Further genes annotated to more specific terms (6):
- castor1 (cytosolic arginine sensor for mTORC1 subunit 1)
- castor2 (cytosolic arginine sensor for mTORC1 subunit 2)
- prmt1 (protein arginine methyltransferase 1)
- sesn1 (sestrin 1)
- sesn2 (sestrin 2)
- sesn3 (sestrin 3)
